# Hematopoietic stem cell, Blood, Acute Monocytic Leukemia

Organism: Homo sapiens
Source: CellMarker 2.0
Tissue: Blood
Condition: Acute Monocytic Leukemia

Marker genes (2):
- CD34 (CD34 molecule): experiment (PMID 30705411)
- THY1 (Thy-1 cell surface antigen): reported as CD90; experiment (PMID 30705411)

Cell Ontology: CL:0000037
Papers: A novel method for detecting the cellular stemness state in normal and leukemic human hematopoietic cells can predict disease outcome and drug sensitivity. Leukemia 2019 (PMID 30705411)
